Phenotype: Reduced progressive sperm motility
Species: Homo sapiens
Database: Human Phenotype Ontology gene annotations
Description: A reduced proportion of sperm that move in a straight line or large circles; alternatively, an increased proportion of sperm that move in tight circles or in some other non-linear fashion.
Identifier: HP:0034011
Synonyms: Non-progressive sperm motility
Parent terms: is a Abnormal sperm motility

Genes with this phenotype in their diseases (27):
- CYLC1 (cylicin 1): X-linked spermatogenic failure 8 (OMIM:301119, 2/2)
- SSX1 (SSX family member 1): spermatogenic failure, X-linked, 5 (OMIM:301099, 6/6)
- DNAH7 (dynein axonemal heavy chain 7): ciliary dyskinesia, primary, 50 (OMIM:620356, 4/4)
- SPACA1 (sperm acrosome associated 1): spermatogenic failure 85 (OMIM:620490, 1/1)
- CFAP45 (cilia and flagella associated protein 45): visceral heterotaxy 11 (OMIM:619608, 1/1)
- TEKT3 (tektin 3): spermatogenic failure 81 (OMIM:620277, 2/2)
- AK9 (adenylate kinase 9): spermatogenic failure 89 (OMIM:620705, 5/5)
- CFAP54 (cilia and flagella associated protein 54): spermatogenic failure 98 (OMIM:621124, 2/2)
- CFAP61 (cilia and flagella associated protein 61): spermatogenic failure 84 (OMIM:620409, 10/11)
- DNALI1 (dynein axonemal light intermediate chain 1): spermatogenic failure 83 (OMIM:620354, 1/1)
- BRWD1 (bromodomain and WD repeat domain containing 1): ciliary dyskinesia, primary, 51 (OMIM:620438, 3/3)
- AKAP3 (A-kinase anchoring protein 3): spermatogenic failure 82 (OMIM:620353, 2/2)
- STK33 (serine/threonine kinase 33): spermatogenic failure 93 (OMIM:620849, 4/4)
- CFAP57 (cilia and flagella associated protein 57): spermatogenic failure 95 (OMIM:620917, 4/4)
- DNAH10 (dynein axonemal heavy chain 10): spermatogenic failure 56 (OMIM:619515, 5/5)
- RPL10L (ribosomal protein L10 like): spermatogenic failure 63 (OMIM:619689, 2/2)
- CCIN (calicin): spermatogenic failure 91 (OMIM:620838, 2/4)
- CCDC146 (coiled-coil domain containing 146): spermatogenic failure 94 (OMIM:620850, 2/2)
- WDR19 (WD repeat domain 19): spermatogenic failure 72 (OMIM:619867, 1/1)
- FBXO43 (F-box protein 43): spermatogenic failure 64 (OMIM:619696, 2/2)
- ARMC12 (armadillo repeat containing 12): spermatogenic failure 90 (OMIM:620744, 3/3)
- LRRC23 (leucine rich repeat containing 23): spermatogenic failure 92 (OMIM:620848, 3/3)
- USP26 (ubiquitin specific peptidase 26): spermatogenic failure, X-linked, 6 (OMIM:301101, 2/2)
- DNHD1 (dynein heavy chain domain 1): spermatogenic failure 65 (OMIM:619712, 8/8)
- DNAH12 (dynein axonemal heavy chain 12): spermatogenic failure 100 (OMIM:621209, 11/11)
- DRC1 (dynein regulatory complex subunit 1): spermatogenic failure 80 (OMIM:620222, 2/2)
- IFT74 (intraflagellar transport 74): spermatogenic failure 58 (OMIM:619585, 1/2)
